GO term: glucose-1-phosphatase activity
Species: Homo sapiens
Database: Gene Ontology annotations
Description: Catalysis of the reaction: alpha-D-glucose 1-phosphate + H2O = D-glucose + phosphate.
Identifier: GO:0008877
Parent terms: is a sugar-phosphatase activity
Aspect: molecular function
Evidence codes: EXP inferred from experiment; IEA electronic annotation

Genes annotated directly (2):
- IMPA1 (inositol monophosphatase 1): enables, EXP PMID:17068342; IEA
- IMPA2 (inositol monophosphatase 2): enables, EXP PMID:17068342; IEA
